# HOXB7 (homeobox B7)

Organism: Homo sapiens
Source: ChEA3 tissue library, skin
Content: genes co-expressed with the factor in samples of this tissue

Co-expressed genes (300):
HOXB2, HOXB8, HOXB5, HOXB4, HOXB6, HOXC5, HOXD1, HOXC6, AC009336.19, HOXD4, TP53I3, HOXC8, MC4R, HOXC9, AK1, BAX, TRAPPC1, HOXB3, UBB, C8orf33, URM1, C1orf216, CGB3, AP2S1, HOXD3,
MPDU1, CRYL1, GALR2, TMCC2, BBC3, ST3GAL4, HOXC4, UCN, CDK4, HMG20B, PCDHGC3, AUP1, CABLES1, GET3, CHCHD2, RP11-56M3.1, AC006987.5, GPAA1, HCN2, AIP, COX8A, MCRIP1, PENK, CCDC51, MRPL24,
RP11-834C11.12, TAX1BP3, MMP17, FOXD1, CYB561A3, PLOD3, WDR83OS, CYGB, SCAMP3, CHCHD10, GPAT4, PHPT1, TCEA2, NDUFS8, TMEM147, ATP6V1F, CFL1, BOLA2B, BANF1, RAB32, SOX10, HPCAL1, MAP3K11, EMP3, MSC,
MTX1, UROD, SF3B4, EIF3K, ATP5MC2, MLPH, C11orf68, SLC35B2, B3GAT3, SFTPC, AKR7A2, SURF1, APCDD1L, NDUFB10, SCAND1, MRPL44, FAU, COPRS, NABP2, MFSD12, MAZ, HTRA2, ATOX1, SRM, TRIP6,
ARL2, NDUFAF3, PIDD1, FDXR, GMPR, MVB12A, STX5, OVCA2, UCK1, PRXL2B, VAT1, DYNLRB1, POLR2C, BAIAP2L2, NOSIP, UBE2M, SF3B5, GNG5, BABAM1, TNFRSF14, NAA10, ARHGDIA, TFPT, CISD3, MRPL53,
VEGFB, SRPX, RP11-116O11.2, LAMTOR1, ELP5, TBCB, WHRN, CLCN7, OST4, CHST14, HSD17B1P1, CIAO2B, DDT, AAR2, MRPL38, NKX6-1, HAX1, NDUFA8, MRPL41, PSMD8, PDXP, MRPL37, AC018755.16, HEXA, NDUFAB1,
PELI3, SP9, ARL6IP4, GPS2, CD2BP2, TSEN34, CUEDC2, POLDIP2, DAD1, RUVBL2, ERI3, ULBP2, TRPV2, KCNAB2, COPZ1, VIM, TRMT112, HOXD8, RNASEK, OTUB1, MRPL49, TGFBI, GJA3, CCDC124, GPR137,
AP1S1, NDUFB9, PIN1, SERF2, ATP6V0B, COX5B, TRIM63, TMEM258, YIF1A, PPP1R11, GSC, NOP10, HSD17B10, CCND3, AK2, TRIM3, CTB-60B18.6, IL17D, MDH2, TAGLN2, TP53I13, PRDX4, NDUFB11, SMCP, COPS7A,
PEPD, CDRT15P14, SDHAF1, RBM42, MEA1, C1orf122, ABHD12, UQCRFS1, AC006449.1, AC006449.2, PPP1CA, EMC7, KRT8P12, NCS1, TSC22D4, SPR, SNX8, DCTPP1, JOSD2, ERH, HM13, AGPAT1, HTRA1, GPR143, WDR81,
UXT, EIF6, MPV17L2, STEAP3, GLMP, ATP5MC1, METTL26, TTYH2, TMA7, HINT2, RANGRF, LAGE3, RP11-240G22.1, ADISSP, C8G, HIGD2A, TMEM109, CHID1, FBLL1, CRTAP, FAM222A, MAGOH, LAMTOR2, RAB1B, GPX1,
RPS16, DPM2, TUFM, AMDHD2, PRADC1, FAM89B, CITED1, SOD1, PIGQ, TMEM201, VAX2, SLC4A2, TMEM208, MAD2L1BP, POLR2F, LDOC1, LGI3, GSTO1, EXOSC5, POMGNT1, MGAT5B, LMF2, LHB, ERAL1, TBC1D7,
ADRM1, TACO1, FDX2, DDN, RTL8A, RNF114, ATG4B, RPS19BP1, NXT1, SSR2, PHB1, KRTCAP2, SSR4, TMEM179B, RPS19, NICOL1, FEN1, SNRPC, NAPA, PSMB7, CSNK2B, COMT, POLR2G, MACROD1, NDUFS2
